Set: Hepatitis B Virus-Related Hepatocellular Carcinoma
Species: Homo sapiens
Database: Enrichr library DisGeNET
Set type: genes associated with a disease
Resource: https://www.disgenet.org

Genes (34):
ADAM9, AFP, ATXN7, AXIN1, BGLAP, CAV1, CDH1, CDKN2A, DNMT3B, ESR1, FOXM1, GLUL, HLA-DQA1, HLA-DQB1, IFNA1, IFNA13, IL17A, IL2, KIF1B, KRT19, LTBR, MAPK3, MDM2, MICA, MIR126,
MIR132, MIR152, MIR29A, STAT3, STAT4, TLR4, TP53, UBD, USP18
